# GOMF_TRANSMEMBRANE_EPHRIN_RECEPTOR_ACTIVITY

Organism: Mus musculus
Source: MSigDB 2026.2.Mm, GO molecular function

transmembrane-ephrin receptor activity

Members (11):
- Epha1 (Eph receptor A1)
- Epha10 (Eph receptor A10)
- Epha3 (Eph receptor A3)
- Epha4 (Eph receptor A4)
- Epha6 (Eph receptor A6)
- Epha7 (Eph receptor A7)
- Epha8 (Eph receptor A8)
- Ephb1 (Eph receptor B1)
- Ephb2 (Eph receptor B2)
- Ephb3 (Eph receptor B3)
- Ephb6 (Eph receptor B6)

Exact source: GO:0005005
